# regulation of retinal ganglion cell axon guidance (GO:0090259)

Organism: Mus musculus
Source: miEAA, GO Annotations indirect mature

microRNAs (29):
mmu-miR-344e-3p, mmu-miR-17-3p, mmu-miR-466f-3p, mmu-miR-16-5p, mmu-miR-200a-3p, mmu-miR-128-3p, mmu-miR-466i-3p, mmu-miR-150-5p, mmu-miR-499-5p, mmu-miR-23a-3p, mmu-miR-15a-5p, mmu-miR-374b-5p, mmu-miR-539-3p, mmu-miR-329-3p, mmu-miR-340-5p, mmu-miR-410-3p, mmu-miR-126a-3p, mmu-miR-214-3p, mmu-miR-146a-5p, mmu-miR-362-3p, mmu-miR-29b-3p, mmu-miR-381-3p, mmu-miR-20b-5p, mmu-miR-369-3p, mmu-miR-93-5p,
mmu-miR-344d-3p, mmu-miR-106a-5p, mmu-miR-17-5p, mmu-miR-20a-5p
